Organism: Bos taurus
Source: Gene Ontology annotations
Aspect: biological process
Evidence codes: IBA biological aspect of ancestor; IEA electronic annotation

Genes annotated directly (1):
- KCNH1 (potassium voltage-gated channel subfamily H member 1): involved in, IBA

Genes annotated directly: involved in, IEA (7):
- CACNA1A (calcium voltage-gated channel subunit alpha1 A)
- CALB1 (calbindin 1)
- CALB2 (calbindin 2)
- CNR1 (cannabinoid receptor 1)
- OSBPL2 (oxysterol binding protein like 2)
- SV2B (synaptic vesicle glycoprotein 2B)
- TSPOAP1 (TSPO associated protein 1)

GO term: regulation of presynaptic cytosolic calcium ion concentration
Any process that regulates the concentration of calcium in the presynaptic cytosol.
Identifier: GO:0099509
Synonyms: regulation of presynaptic cytosolic calcium levels
Parent terms: is a regulation of cytosolic calcium ion concentration; is a neuron cellular homeostasis
